GO term: entrainment of circadian clock by photoperiod
Species: Arabidopsis thaliana
Database: Gene Ontology annotations
Description: The synchronization of a circadian rhythm to photoperiod, the intermittent cycle of light (day) and dark (night).
Identifier: GO:0043153
Synonyms: photoentrainment of circadian clock
Parent terms: is a photoperiodism; is a entrainment of circadian clock
Aspect: biological process
Evidence codes: IBA biological aspect of ancestor; IEP expression pattern; IMP mutant phenotype

Genes annotated directly (9):
- AT5G52660 (Homeodomain-like superfamily protein): involved in, IMP PMID:38481435
- ATAN11 (Transducin/WD40 repeat-like superfamily protein): acts upstream of or within, IEP PMID:18676661
- CRY1 (cryptochrome 1): involved in, IBA
- CRY2 (cryptochrome 2): involved in, IBA
- LCL1 (LHY/CCA1-like 1): involved in, IMP PMID:38481435
- LWD2 (Transducin/WD40 repeat-like superfamily protein): acts upstream of or within, IEP PMID:18676661
- RVE8 (Homeodomain-like superfamily protein): involved in, IMP PMID:38481435
- UVR3 (DNA photolyase family protein): involved in, IBA
- ZTL (Galactose oxidase/kelch repeat superfamily protein): acts upstream of or within, IMP PMID:10847686
